Organism: Homo sapiens
Source: DisGeNET, all sources
Class: Disease or Syndrome

Score 0.3 or more (1):
ACVRL1

Score below 0.1, mostly text-mined (5):
ENG, SLPI, FLT1, MIR205, MIR27A

Disease: OSLER-RENDU-WEBER SYNDROME 2
UMLS: C1838163
